Organism: Homo sapiens
Source: GenCC gene-disease validity submissions

Genes (1):
- ZDHHC9 (zDHHC palmitoyltransferase 9): definitive (x-linked, ClinGen) PMID:17436253 PMID:19377476; strong (x-linked, Labcorp Genetics (formerly Invitae)) PMID:17436253 PMID:24357419; definitive (x-linked, G2P) PMID:17436253 PMID:26000327; strong (x-linked, PanelApp Australia) PMID:26000327 PMID:29681091

Disease: intellectual developmental disorder, X-linked, syndromic, Raymond type
Identifier: MONDO:0010427
